Gene list: GTP metabolic process (GO:0046039)
Species: Caenorhabditis elegans
Database: WormEnrichr library GO Biological Process GeneRIF Predicted zscore
Set type: genes predicted for the term from their co-expression with genes already linked to it

Genes (200):
aat-3 aex-3 afd-1 anoh-2 apa-2 arrd-4 B0198.3 bam-2 bug-1 C06B8.7 C14A11.2 C29H12.6 cam-1 cbp-1 cdh-1 cdh-3 cdh-4 ceh-44 ceh-6 cest-19 cfi-1 chd-3 chd-7 che-3 cla-1
cls-3 cnt-2 coh-1 cpna-5 crb-1 csk-1 ctbp-1 daf-1 daf-19 daf-3 daf-5 ddr-1 ddr-2 dep-1 dgk-1 dgk-3 dip-2 dlg-1 dpy-21 dyn-1 dys-1 ebax-1 efn-4 egl-10 egl-19
egl-2 egl-27 egl-30 elks-1 ephx-1 F07C6.4 F10E7.9 F25F8.1 F26F12.3 F28E10.1 F32B5.7 F33G12.6 F46H5.4 F47G4.4 F54C8.6 fln-2 fmi-1 fmil-1 gei-8 gogo-1 gpa-7 gpb-1 grdn-1 grk-1 hda-4
hlb-1 hmr-1 hst-3.2 jac-1 jip-1 jmjd-3.1 jnk-1 K05F1.6 K09F5.6 K10C3.4 klc-2 kpc-1 lad-2 ldb-1 let-526 lgl-1 lin-14 lin-17 lin-59 lrch-1 lrk-1 lrp-2 lst-6 M02E1.1 M03C11.1
mab-20 madd-2 magi-1 mapk-15 max-1 mfsd-6 mig-10 mig-38 mig-39 miz-1 mpz-1 myrf-2 ncam-1 ncx-3 nhl-3 nlr-1 nrx-1 nsy-1 olrn-1 pac-1 plc-1 plx-1 plx-2 pqn-41 ptp-1
ptp-3 ptrg-1 qui-1 R04E5.8 rbc-1 rga-9 rgs-6 rig-1 rpi-2 rpm-1 sad-1 sax-3 sax-7 scd-1 set-16 set-19 shn-1 slo-1 sma-1 sma-9 snx-27 spc-1 ssl-1 sup-37 syd-1
syd-2 syg-1 syg-2 T04C9.1 T28D6.4 tba-5 ten-1 toca-1 toe-4 tol-1 trk-1 ttyh-1 tub-2 twk-2 unc-10 unc-103 unc-13 unc-16 unc-18 unc-2 unc-26 unc-33 unc-34 unc-40 unc-41
unc-44 unc-51 unc-53 unc-70 unc-73 unc-79 unc-80 vab-1 vab-15 vab-3 vps-50 W03G11.4 wdfy-3 Y39G10AR.11 Y43F8C.3 Y50D7A.8 Y54G2A.26 Y64G10A.7 Y73F8A.5 Y97E10AR.1 zag-1 zfh-2 zfp-1 ZK287.1 zoo-1
